Gene set: Arnold-Chiari Malformation
Species: Homo sapiens
Database: Harmonizome dataset HuGE Navigator Gene-Phenotype Associations
Description: Arnold-Chiari malformation consists of a downward displacement of the cerebellar tonsils and the medulla through the foramen magnum, sometimes causing hydrocephalus as a result of obstruction of CSF outflow. (Human Phenotype Ontology, HP_0002308)
Set type: phenotype
Association: gene-phenotype associations by automated GWAS curation
Measurement: genetic association by text-mining

Genes (14):
KDR, RARA, RARG, LFNG, ALDH1A2, NOG, BMPR1A, CDX1, FLT1, FGFR1, NKD2, RDH10, RBPJP1, MSGN1
